# glycerophospholipid biosynthetic process (GO:0046474)

Organism: Homo sapiens
Source: miEAA, GO Annotations indirect mature

microRNAs (13):
- hsa-miR-93-3p
- hsa-miR-484
- hsa-miR-32-5p
- hsa-miR-16-5p
- hsa-miR-92a-3p
- hsa-miR-92b-3p
- hsa-miR-324-3p
- hsa-miR-155-5p
- hsa-miR-877-3p
- hsa-miR-193b-3p
- hsa-miR-7-5p
- hsa-miR-101-3p
- hsa-miR-124-3p
